Organism: Danio rerio
Source: ZFIN single-gene phenotypes, by affected structure or process
Aspect: zebrafish anatomy

Genes whose perturbation gives this phenotype (2):
- top2b (DNA topoisomerase II beta): (axon mislocalised) top2b<s380/s380>; s318tTg (TL) ZDB-PUB-110603-15; (increased width) top2b<s380/s380>; s273tTg (TL) ZDB-PUB-110603-15; (axon mislocalised) top2b<s380/s380>; s273tTg (TL) ZDB-PUB-110603-15; 3 more
- atoh7 (atonal bHLH transcription factor 7): (decreased thickness) atoh7<th241/th241> ZDB-PUB-241121-9

Phenotype: stratum fibrosum et griseum superficiale
Layer of the optic tectum that is ventral to the stratum opticum and dorsal to the stratum griseum centrale, contains three sublaminae.  Has hypothalamic and retinal  inputs.
Identifier: ZFA:0001347
Synonyms: strata fibrosum et griseum superficiales
Parent terms: is a anatomical entity; is a portion of tissue; part of tectal neuropile
